Gene list: age related macular degeneration
Species: Homo sapiens
Database: Harmonizome dataset DISEASES Curated Gene-Disease Association Evidence Scores
Description: A degeneration of macula and posterior pole that is characterized by a loss of vision in the center of the visual field (the macula) resulting from damage to the retina and resulting in blurring of the sharp central vision. (Human Disease Ontology, DOID_10871)
Set type: disease
Association: gene-disease associations by integrating evidence from manual literature curation
Measurement: association by literature curation

Genes (27):
ABCA4, APOE, ASPM, BEST1, C2, C3, C9, CETP, CFB, CFH, CFHR2, CFHR4, CFHR5, CFI, CST3, CX3CR1, ELOVL4, ERCC6, F13B, FBLN5, HMCN1, HTRA1, LIPC, MAP2, RAX2,
TIMP3, TLR4
